Organism: Homo sapiens
Source: MSigDB 2026.2.Hs, GO biological process

Members (22):
- ARRB1 (arrestin beta 1)
- CILK1 (ciliogenesis associated kinase 1)
- DYNC2H1 (dynein cytoplasmic 2 heavy chain 1)
- DYNC2I1 (dynein 2 intermediate chain 1)
- DYNC2I2 (dynein 2 intermediate chain 2)
- DYNC2LI1 (dynein cytoplasmic 2 light intermediate chain 1)
- DYNLL1 (dynein light chain LC8-type 1)
- DYNLL2 (dynein light chain LC8-type 2)
- DYNLRB1 (dynein light chain roadblock-type 1)
- DYNLRB2 (dynein light chain roadblock-type 2)
- DYNLT1 (dynein light chain Tctex-type 1)
- DYNLT2B (dynein light chain Tctex-type 2B)
- DYNLT3 (dynein light chain Tctex-type 3)
- GRK2 (G protein-coupled receptor kinase 2)
- IFT122 (intraflagellar transport 122)
- IFT140 (intraflagellar transport 140)
- IFT27 (intraflagellar transport 27)
- IFT43 (intraflagellar transport 43)
- TTC21A (tetratricopeptide repeat domain 21A)
- TTC21B (tetratricopeptide repeat domain 21B)
- WDR19 (WD repeat domain 19)
- WDR35 (WD repeat domain 35)

Set: GOBP_INTRACILIARY_RETROGRADE_TRANSPORT
intraciliary retrograde transport
Exact source: GO:0035721
